GO term: heptose-1-phosphate adenylyltransferase activity
Species: Escherichia coli K-12
Database: Gene Ontology annotations
Description: Catalysis of the reaction: D-beta-D-heptose-1-phosphate + ATP = ADP-D-glycero-D-manno-heptose.
Identifier: GO:0033786
Synonyms: D-beta-D-heptose 1-phosphate adenylyltransferase activity; heptose 1-phosphate adenyltransferase activity
Parent terms: is a adenylyltransferase activity
Aspect: molecular function
Evidence codes: IBA biological aspect of ancestor; IDA direct assay; IEA electronic annotation

Genes annotated directly (1):
- hldE (fused heptose 7-phosphate kinase/heptose 1-phosphate adenyltransferase): enables, IDA PMID:11751812; IBA; IEA
